Gene list: 769P_KIDNEY
Species: Homo sapiens
Database: Harmonizome dataset CCLE Cell Line Proteomics
Description: Renal Clear Cell Carcinoma cell line (Cancer Cell Line Encyclopedia)
Link: https://depmap.org/portal/cell_line/769P_KIDNEY
Set type: cell line
Association: gene-cell line associations by differential expression of genes across cell lines
Measurement: protein expression by mass spectrometry

Genes (313):
SYNGR2, INTS15, ING3, CSTA, SPRED2, SAC3D1, NCKIPSD, KRT13, RAB5B, TXNDC15, FEZ2, KIF21B, FUNDC2, TSSC4, APBA1, ENG, ITGA6, PPP1R15B, TCAF2, PPP1R3D, ARHGAP8, TDP2, S100B, ACAP1, CISD2,
DNAJC17, JAGN1, MYC, RBMXL2, SLC50A1, ITPKB, SCN11A, PRRC1, HINT2, POC1B, ZFYVE1, CYP2S1, ATP9A, CENPI, PSMC5, FUBP1, RBMX2, GNB3, RPRD2, EPRS1, CHMP1A, NUFIP2, TRMT61A, RBBP8, PTGR3,
CT45A5, SMARCD2, STK16, SLF2, DCLK2, C1orf198, DYNC1LI2, CALU, CDK10, RAB20, TMX3, SUMO2, CCDC88B, HMGCS1, FNDC3A, FARSB, LOXL3, ANTXR1, SYS1, PCOLCE, AP5S1, FXR2, PTBP3, HSPA1L, MRGBP,
KTN1, EIF4G3, MIA2, CYP51A1, TCEAL4, SH3BP5, XPA, PTPN7, DKK3, UPF3A, FASTKD5, PABIR1, TIA1, COG2, CNOT4, DEPDC1B, TRERF1, CD99L2, SLC9A1, TRIM44, CDH3, ZKSCAN1, SEC61A1, PTPN18, NUDT5,
C2CD3, TFE3, CDH1, EPHA5, BRPF1, NEGR1, IL1RN, URB1, LYRM7, PFKFB4, USP11, ZMIZ2, AKR1D1, CETN2, DTNA, CTBS, CTDSPL2, WDR3, IFT70A, UBE2K, TFAP2C, AKT3, SERPINC1, TGFBR1, RBFA,
SLC38A5, SLPI, ZNF771, NFATC3, SERPINB5, DNAAF2, CENPV, USF1, RFXANK, HEXIM1, ATG16L1, LSM7, CHAF1B, ATP8B1, FOXRED2, THNSL1, MBNL2, BRD8, DLST, USP24, NT5DC1, XIAP, SP140L, RETREG3, RNF216,
FMN1, DST, CERS5, SRBD1, PRPF19, GTF2H5, SQSTM1, HIBCH, CPM, POLM, KLHL22, CHCHD5, PELO, PARP14, ELAVL1, PGM2, SNX18, OGFOD2, GNS, CPTP, GNPTG, OAS2, RNPEP, SLC6A6, SYNGR1,
CFL1, MED27, SWAP70, NFATC4, PDLIM1, DNAJA4, GTF2F1, NOL11, UNC5B, PFN2, PGPEP1, DPM3, SGCD, TBL1X, APOBEC3C, LRP4, TLN2, FBXL12, CAVIN3, DOLPP1, FAM117A, TMCO6, PARP1, CPT1A, COPS4,
MOB3A, RBM4B, CTSS, RTN4, CNTN1, PCGF6, PPP3CC, RANBP10, STX8, KIF2C, MAGEB2, TMEM185B, BSCL2, RANBP1, SLC1A4, ECHDC3, HMGXB3, NUDCD2, PLD3, SNX24, GOPC, SLC25A44, RUSF1, USP8, KDM5D,
NR2F6, FYCO1, EFHD2, NOVA2, ITM2C, REEP3, MTMR12, RPP30, GTF3C4, NUS1P3, ACP2, TOX4, SEPTIN7, GPANK1, HMGCS2, GSTA5, PIF1, CAPN5, RAB31, KAT6B, CKAP4, MRPS28, ASCC3, PCIF1, MAP4K4,
ENPP4, GEMIN4, MAN2B1, ZMYM2, MLF2, BCAT1, RBM10, ABHD17A, TLR3, CTSH, ATP5F1A, CCDC12, ZNF3, LRIG1, YKT6, TAGLN, MRPS12, PLEKHF2, CSTF2T, PIH1D1, PHF8, ANKRD26, FARSA, CAND2, CRYBG3,
TUBB3, C2orf76, ACAD10, TRAPPC14, TAF9, WDSUB1, LNX2, RAP2B, ITGB4, YAP1, MED17, GHDC, HNRNPA2B1, ING4, COPS7A, RWDD2B, RAB34, SNAP29, MRI1, EPHB4, ZXDC, ARG2, SAXO6, SSB, EDRF1,
RETREG2, GABARAPL1, PPP4R3B, GNAS, SACK1B, ALDOC, ACADSB, MRPL36, SUB1, ATP1B3, RB1, IRF2BP2, CDC34
